Organism: Homo sapiens
Source: Rat Genome Database disease ontology annotations
Evidence codes: EXP inferred from experiment; IAGP association of genotype and phenotype; IDA direct assay; IEP expression pattern; IMP mutant phenotype; ISO sequence orthology

Genes annotated directly (67):
- ADRA2B (adrenoceptor alpha 2B): IAGP PMID:17516297
- AGER (advanced glycosylation end-product specific receptor): treatment, ISO PMID:22171162
- AKR1B1 (aldo-keto reductase family 1 member B): ISO PMID:16900242 | susceptibility, IAGP PMID:9489533
- ALDH2 (aldehyde dehydrogenase 2 family member): IAGP PMID:15318096
- ALOX15 (arachidonate 15-lipoxygenase): ISO PMID:20724598
- BAD (BCL2 associated agonist of cell death): treatment, ISO PMID:24288572
- BDKRB1 (bradykinin receptor B1): ISO PMID:20587056
- BDNF (brain derived neurotrophic factor): ISO PMID:20557422 | treatment, ISO PMID:31601968
- BECN1 (beclin 1): treatment, ISO PMID:25824552
- CASP3 (caspase 3): EXP from CTD PMID:12502508; ISO PMID:19555701
- CAT (catalase): EXP from CTD PMID:10780678
- CAV1 (caveolin 1): ISO PMID:19675140
- CCL5 (C-C motif chemokine ligand 5): IEP PMID:19276232
- CD63 (CD63 molecule): IEP PMID:10547212
- CHRM2 (cholinergic receptor muscarinic 2): EXP from CTD PMID:20624991
- CNR1 (cannabinoid receptor 1): ISO PMID:18810243
- EPO (erythropoietin): IMP PMID:19244253
- F7 (coagulation factor VII): IEP PMID:10468085
- FGF2 (fibroblast growth factor 2): IDA PMID:16644707
- FTO (FTO alpha-ketoglutarate dependent dioxygenase): susceptibility, IAGP PMID:29154870
- GGT1 (gamma-glutamyltransferase 1): IEP PMID:11311965
- GHRL (ghrelin and obestatin prepropeptide): IMP PMID:19733151
- GRM5 (glutamate metabotropic receptor 5): EXP from CTD PMID:19840219
- HGF (hepatocyte growth factor): EXP from CTD PMID:26000320; IMP PMID:15734864
- HHIP (hedgehog interacting protein): ISO PMID:19515211
- IFNG (interferon gamma): IAGP PMID:19608431
- IGF1 (insulin like growth factor 1): IEP PMID:17194636; ISO PMID:19264110 | treatment, ISO PMID:18545223
- IL1B (interleukin 1 beta): treatment, ISO PMID:23280817
- INSR (insulin receptor): EXP from CTD PMID:18331706; ISO PMID:18331706
- LEPR (leptin receptor): EXP from CTD PMID:24263156
- LRRK2 (leucine rich repeat kinase 2): ISO PMID:24810053
- MAPK14 (mitogen-activated protein kinase 14): ISO PMID:18579738
- MBP (myelin basic protein): ISO PMID:23735240
- MIR497 (microRNA 497): EXP from CTD PMID:35478295
- MIR499A (microRNA 499a): disease progression, IAGP PMID:29108839
- MME (membrane metalloendopeptidase): EXP from CTD PMID:20148083
- MMP2 (matrix metallopeptidase 2): EXP from CTD PMID:20213226
- MMP9 (matrix metallopeptidase 9): EXP from CTD PMID:20213226
- MPZ (myelin protein zero): treatment, ISO PMID:22158827
- NGF (nerve growth factor): ISO PMID:12469361
- NGFR (nerve growth factor receptor): ISO PMID:12469361
- NOS2 (nitric oxide synthase 2): ISO PMID:18802679
- NRG1 (neuregulin 1): treatment, ISO PMID:24288572
- NTF3 (neurotrophin 3): EXP from CTD PMID:11779407
- NTRK1 (neurotrophic receptor tyrosine kinase 1): ISO PMID:12469361
- NTRK2 (neurotrophic receptor tyrosine kinase 2): treatment, ISO PMID:31601968
- PARP1 (poly(ADP-ribose) polymerase 1): ISO PMID:17976390; ISO PMID:21978940
- PGF (placental growth factor): IMP PMID:21056561
- PLAT (plasminogen activator, tissue type): IEP PMID:17636064
- PTGS2 (prostaglandin-endoperoxide synthase 2): ISO PMID:17720896; ISO PMID:21951301
- RETN (resistin): IEP PMID:17919381
- SGK1 (serum/glucocorticoid regulated kinase 1): EXP from CTD PMID:16696316
- SIGMAR1 (sigma receptor chaperone 1): treatment, ISO PMID:36373991
- SORD (sorbitol dehydrogenase): resistance, ISO PMID:15755558
- SREBF1 (sterol regulatory element binding transcription factor 1): ISO PMID:19423844
- TGFB1 (transforming growth factor beta 1): EXP from CTD PMID:16696316; ISO PMID:18406405
- TGFB2 (transforming growth factor beta 2): ISO PMID:18406405
- TGFB3 (transforming growth factor beta 3): ISO PMID:18406405
- TLR4 (toll like receptor 4): EXP from CTD PMID:14693986; ISO PMID:22910613 | susceptibility, IAGP PMID:14693986
- TNF (tumor necrosis factor): treatment, ISO PMID:23280817
- TRPA1 (transient receptor potential cation channel subfamily A member 1): ISO PMID:22133672
- TRPV1 (transient receptor potential cation channel subfamily V member 1): ISO PMID:15513920
- UCP2 (uncoupling protein 2): susceptibility, IAGP PMID:16373902
- UCP3 (uncoupling protein 3): susceptibility, IAGP PMID:16373902
- USP15 (ubiquitin specific peptidase 15): EXP from CTD PMID:35478295
- VCAM1 (vascular cell adhesion molecule 1): IEP PMID:19414982
- VEGFA (vascular endothelial growth factor A): treatment, IDA PMID:26201024

Further genes annotated to more specific terms (13):
ADIPOQ, CRP, GJA1, H19, HIF1A, HSPA1B, IL15, ITGAM, MBL2, MIR17, MIR210, NOTCH1, PTX3

Disease: diabetic neuropathy
Peripheral, autonomic, and cranial nerve disorders that are associated with DIABETES MELLITUS. These conditions usually result from diabetic microvascular injury involving small blood vessels that supply nerves (VASA NERVORUM). Relatively common conditions which may be associated with diabetic neuropathy include third nerve palsy (see OCULOMOTOR NERVE DISEASES); MONONEUROPATHY; mononeuropathy multiplex; diabetic amyotrophy; a painful POLYNEUROPATHY; autonomic neuropathy; and thoracoabdominal neuropathy. (From Adams et al., Principles of Neurology, 6th ed, p1325)
Identifier: DOID:9743
Synonyms: asymmetric diabetic proximal motor neuropathy; diabetic amyotrophies; Diabetic Amyotrophy; diabetic asymmetric polyneuropathies; Diabetic Asymmetric Polyneuropathy; diabetic mononeuropathies
Parent terms: is a peripheral nervous system disease; is a neuropathy; is a Diabetes Complications
Child terms with annotated genes: diabetic autonomic neuropathy (1); diabetic polyneuropathy (1); Diabetic Foot (18)
